Organism: Escherichia coli K-12
Source: Gene Ontology annotations
Aspect: molecular function
Further genes annotated only to more specific terms: 314
Evidence codes: IEA electronic annotation

Genes annotated directly: enables, IEA (4):
asnS aspS dnaE tmcA

GO term: catalytic activity, acting on a nucleic acid
Catalytic activity that acts to modify a nucleic acid.
Identifier: GO:0140640
Parent terms: is a catalytic activity
Child terms with annotated genes: helicase activity (27); nuclease activity (90); mRNA cytidine N-acetyltransferase activity (1); catalytic activity, acting on DNA (162); catalytic activity, acting on RNA (164); annealing activity (5); G-quadruplex unwinding activity (2)
